Organism: Mus musculus
Source: CellMarker 2.0
Tissue: Brain
Condition: Glioblastoma

Marker genes (3):
- Cd4 (CD4 antigen): experiment (PMID 32764562)
- Ptprc (protein tyrosine phosphatase receptor type C): experiment (PMID 32764562)
- Cd3e (CD3 antigen, epsilon polypeptide): reported as CD3; experiment (PMID 32764562)

Cell type: Conventional CD4+ T cell, Brain, Glioblastoma
Papers: Immune phenotyping of diverse syngeneic murine brain tumors identifies immunologically distinct types. Nature communications 2020 (PMID 32764562)
